developmental and epileptic encephalopathy 68
Caenorhabditis elegans, Alliance of Genome Resources disease annotations

A developmental and epileptic encephalopathy characterized by progressive development of seizures starting in infancy, developmental delay, axial hypotonia, spasticity of the limbs, clonus, and cortical atrophy that has material basis in homozygous or compound heterozygous mutation in the TRAK1 gene on chromosome 3p22.1.

Identifier: DOID:0112204
Synonyms: DEE68; early infantile epileptic encephalopathy 68; EIEE68; TRAK1-RELATED CONDITION
Parent terms: is a early infantile epileptic encephalopathy; is a autosomal recessive disease; is a developmental and epileptic encephalopathy
Evidence codes: IEA electronic annotation; IMP mutant phenotype

Associated genes (1):
- trak-1 (HAP1 N-terminal domain-containing protein): implicated, IMP PMID:33397950 | implicated via orthology, IEA based on TRAK1 (Hsa)
